Cassia leiandra: curated Gene Ontology annotations
Source: UniProt-GOA
Evidence codes: IDA direct assay

serine-type endopeptidase inhibitor activity (molecular function, GO:0004867)
- C0HK48 (Trypsin inhibitor): enables, IDA
